Transcription factor: GATA4 (GATA binding protein 4)
Species: Homo sapiens
Database: ChEA3 tissue library, lymphatic
Content: genes co-expressed with the factor in samples of this tissue

Co-expressed genes (300):
ASGR2 TRIM15 SLC17A1 ETNPPL GLTPD2 ASGR1 ZMYND15 SLC6A13 PROZ BTBD16 A1CF AGT SLC67A1 TAFA5 TST CYP2C18 APOA1 FTCD ABCC2 RBP4 APOH UGT1A4 DCDC2 AADAC SLC17A3
APOC4-APOC2 TM4SF5 CALCA FOXA3 FGL1 AKR7A3 STPG3 PRODH2 TM4SF4 G6PC1 CLDN2 GYS2 ARSL ANGPTL3 SLC17A4 MLXIPL POR UGT1A1 PAK3 FGA SMLR1 OAT MST1P2 CPB2 CTD-2108O9.4
TDO2 ZNF444P1 MT1G HAO1 PDX1 CPS1 SLC25A15 GCKR S100P SLC25A10 ADH1A SLC33A2 MUC5B ABCG8 SAA4 MTND4P19 APCS CDHR2 ARG1 F7 F2 HNF1A MUC13 RAP2CP1 PLG
C8A PIPOX HABP2 RPSAP64 ABCG5 GC CAMSAP3 C2orf72 AC007325.4 SERPINA7 AGXT2 RP11-740C1.2 C1QL1 SERPINA4 CYP2C8 SLC7A2 SMUG1P1 AKR1C4 KLKB1 FMO3 ERLN AKR1C2 REEP6 LDHD FGG
CYP2C9 SLCO1B1 APOB MMP15 AS3MT TFR2 GK DOK4 ATOH7 GUCA2B RP11-736N17.9 HPN ADH4 ITIH2 HMGCL AFM PAH GOT1 ECHS1 ACY1 FMO5 HPX MPST APOC1 CES2
PCK1 BAAT GSTA2 F12 TMEM150A AMBP F5 DECR2 ALDOB F11 COMTD1 MTTP ANG ADH1C ITIH1 VTN TMEM161A DDX43P3 NAXD FGB RNF208 GSTA1 C8G C2 RNF128
F13B GPRC5C RP11-400G3.5 ABCC6 ITIH4 SERHL2 NAPRT GAMT AC005077.14 TMEM208 UGT1A9 SLC25A18 ISOC2 SLC35C1 HRG ACSM2B FGFR4 LINC03041 ORM2 ASL CFB NGEF C9orf57 MST1 VIL1
PROC SLC43A1 C3P1 AC009963.3 RAMP1 SLC16A11 ECI1 SDCBP2 ACOT12 UGT2A3 CYC1 RP11-618I10.2 SLC16A14 SALL1 DCXR UGT1A6 NKX1-2 LYPD1 PKLR FKBP2 PGLYRP2 TMEM205 CYP4F11 EPS8L2 ORM1
CYP2E1 PEMT SHBG ANXA10 TFF1 MAT1A CTB-96E2.2 CES1 CCL15 DAO F9 GPT2 CRAT LIPC MT1P3 TAT NAGLU SLC2A2 RAB17 MOGAT1 GRAMD4 RASD1 AGA C4B SLC17A9
PRKACA HGD PON3 KNG1 CXCL16 CLUH GDA RIDA PPP1R16A TRAP1 MUC5AC ALDH4A1 FNDC4 SDS ACOX2 KAAG1 GRB14 CISD3 MGST1 C5 ASPG SERINC2 GADD45G RP5-991C6.2 SERPINA6
C4BPB AKR1B10 ZNF511-PRAP1 C6 USH1C RP11-404G16.2 NOL3 SLC51B SLCO1B3 APOA5 FOXA2 SHMT1 ADSS1 ARID3C PRDX4 HP APOC3 PPARGC1A UGT2B10 MST1L GOLT1A SLC1A2 NR1H4 LRG1 CPN1
GSTA7P ENDOG AC007326.12 UGT2B4 BHMT CLRN3 GJB1 LBP ASS1 SARDH APOC4 MT1F APOE SERPINC1 APOC1P1 SPR TF RP5-966M1.6 SELENOO ARHGEF16 MOCOS TGM3 RHBDD2 BDKRB1 SERPIND1
